# NONHSAG047690

Organism: Homo sapiens
Source: miEAA, NPInter mature

microRNAs (7):
hsa-miR-214-5p hsa-miR-25-3p hsa-miR-363-5p hsa-miR-367-3p hsa-miR-486-3p hsa-miR-92a-1-5p hsa-miR-92b-3p
